Organism: Homo sapiens
Source: miEAA, miRTarBase mature

microRNAs (32):
hsa-miR-1248, hsa-miR-130b-5p, hsa-miR-138-1-3p, hsa-miR-148b-5p, hsa-miR-204-5p, hsa-miR-211-5p, hsa-miR-22-5p, hsa-miR-2276-5p, hsa-miR-3168, hsa-miR-3183, hsa-miR-3922-5p, hsa-miR-4280, hsa-miR-4446-5p, hsa-miR-4474-5p, hsa-miR-4690-3p, hsa-miR-4703-3p, hsa-miR-4723-3p, hsa-miR-4753-3p, hsa-miR-4755-5p, hsa-miR-5006-3p, hsa-miR-5088-3p, hsa-miR-5584-3p, hsa-miR-561-5p, hsa-miR-5685, hsa-miR-623,
hsa-miR-642a-5p, hsa-miR-6769b-3p, hsa-miR-6787-3p, hsa-miR-6874-3p, hsa-miR-6875-3p, hsa-miR-6892-3p, hsa-miR-7977

microRNA set: CCDC93
